Ureteric bud cells in Kidney
Homo sapiens, Enrichr library Descartes Cell Types and Tissue 2021

Set type: marker genes of a cell type
Resource: https://descartes.brotmanbaty.org/bbi/human-gene-expression-during-development/

Genes (291):
AARD, ACER2, ACOXL, ACSM6, ADGRF1, ADH1C, ADIRF, AKR1C2, ALDH1A1, ALDH3B2, ANKRD34B, ANXA3, AOC1, AQP2, ARHGEF38, ARHGEF38-IT1, ARL14, ATP10B, ATP12A, AVPR1A, B3GNT3, BCAS1, BICDL2, BNIPL, BOLL,
BSPRY, C2CD4A, C6orf132, C7orf57, CALB1, CAPN13, CAPNS2, CBLC, CCDC9B, CCL15, CCNO, CDC50B, CDCP1, CFAP157, CFI, CGN, CIMIP2C, CKMT1B, CLDN4, CLDN7, CLDN8, CLIC6, CLPSL1, CNGA1, COBLL1,
COL17A1, COLCA1, CPXM2, CWH43, CXCL17, CYP24A1, CYP2J2, CYP4B1, CYP4F11, CYP4F3, CYP4Z2P, CYP8B1, DCAF12L1, DEGS2, DHRS2, DIRAS2, DUOXA1, EDN2, EHF, ELF3, ELF5, ELMO3, EMX1, EPB41L4B, EPN3,
EPPK1, ERLN, ERP27, ESRP1, ESRP2, EVPL, EVPLL, FA2H, FAM110C, FAM131C, FAM181B, FAM3B, FAM3D, FBP1, FER1L4, FMO9P, FOXA1, FOXQ1, FRK, FSTL4, FXYD3, GALNT12, GATA3-AS1, GCNT4, GGT6,
GJB3, GJB4, GJB6, GOLT1A, GPR15LG, GPX2, GRHL1, GRHL2, GRHL3, HMGCS2, HPGD, HR, HRH3, HSPD1P6, IGFL1, IL1RAPL2, IQANK1, IRF6, ITGB4, ITGB6, IVL, KCNS3, KCTD8, KRT15, KRT17,
KRT18, KRT18P10, KRT18P13, KRT19, KRT20, KRT23, KRT5, KRT7, KRT8, KRT80, KSR2, L1CAM, LAD1, LAMB3, LCN12, LDHD, LEAP2, LEP, LINC00051, LINC00511, LINC00645, LINC00709, LY6D, LY6K, LYPD6B,
MAB21L4, MACC1, MAL2, MAOA, MAP3K21, MAST4-AS1, MFSD6L, MIR200B, MIR200C, MIR205HG, MIR31HG, MLPH, MMP7, MOGAT3, MSX2, MUC1, MUC15, MUC6, MYEOV, MYH14, MYO3B, NECTIN4, NIPAL1, NIPAL4, ODAM,
OR7E91P, OVCH2, OVOL1, PAK6, PDE7B, PERP, PGCKA1, PIK3C2G, PKP1, PKP3, PLA2G2F, PLA2G4F, PLEKHG6, PLEKHN1, PM20D1, POF1B, POU3F4, POU5F1, PPFIBP2, PPL, PRDM16, PRDM16-DT, PROM2, PRR15, PRR35,
PRSS22, PSCA, PSORS1C3, PTGER1, PTK6, PVALB, RAB11FIP2, RAB17, RASEF, RASSF6, RBBP8NL, RDH10, RET, RHBG, RNF128, RNF183, RNF223, RNF43, S100A14, S100A2, S100P, SACK1B, SAMD12, SCIN, SCNN1B,
SCNN1G, SDC1, SDK1, SHH, SHROOM1, SIGLEC15, SLC30A2, SLC38A11, SLC38A4, SLC39A2, SLC52A3, SLC9A2, SLC9A4, SMIM22, SNCG, SNORA80E, SNORD55, SNOU13, SNTG1, SNX31, SPINK1, SPINT1, SPMIP8, SPR, SPRR1A,
SPRR3, SPTLC3, SSH3, SSTR5, ST14, SYT16, SYT8, TAC3, TACSTD2, TFAP2A, TFAP2A-AS1, TFAP2C, TMC4, TMEM125, TMEM184A, TMEM215, TMEM238L, TMEM45B, TMPRSS2, TNS4, TRIM29, TRPV6, TSPAN1, TTC39A, TTC6,
UGT1A1, UGT1A6, UPK1A, UPK1B, UPK2, UPK3A, VGLL1, VSIG2, VTCN1, VWA5B1, WFDC13, WNT6, WNT7B, WNT9B, Y RNA, ZNF209P
